# L-histidine import across plasma membrane

Organism: Bos taurus
Source: Gene Ontology annotations
Aspect: biological process
Evidence codes: IEA electronic annotation

The directed movement of L-histidine from outside of a cell, across the plasma membrane and into the cytosol.

Genes annotated directly (1):
- SLC7A1 (solute carrier family 7 member 1): involved in, IEA

Identifier: GO:1903810
Synonyms: L-histidine import into cell
Parent terms: is a L-histidine transmembrane transport; is a amino acid import across plasma membrane
